Organism: Homo sapiens
Source: Harmonizome dataset GO Molecular Function Annotations 2025
Set type: molecular function
Association: gene-molecular function associations from curated gene annotations
Measurement: association by literature curation

Genes (4):
SLC15A1, SLC15A3, SLC15A2, SLC15A4

Gene list: peptide:proton symporter activity
Catalysis of the transfer of a solute or solutes from one side of a membrane to the other according to the reaction: peptide(out) + H+(out) = peptide(in) + H+(in). Catalysis of the transfer of a peptide from one side of a membrane to the other, up its concentration gradient. The transporter binds the solute and undergoes a series of conformational changes. Transport works equally well in either direction and is driven by hydrogen ion movement. (Gene Ontology, GO_0015333)
Link: http://amigo.geneontology.org/amigo/term/GO:0015333
